PMC10236829-12885 2023 10961 MOESM5 ESM.pdf-31-NFKB1 NFKB1
Homo sapiens, Enrichr library Rummagene transcription factors

Study: PMC10236829
Set type: gene sets mined from supplementary tables of open-access papers
Resource: https://rummagene.com/

Genes (12):
- CERS5 (ceramide synthase 5)
- CNOT7 (CCR4-NOT transcription complex subunit 7)
- NODAL (nodal growth differentiation factor)
- TAC4 (tachykinin precursor 4)
- DNMT3B (DNA methyltransferase 3 beta)
- MCPH1 (microcephalin 1)
- DNAJC3 (DnaJ heat shock protein family (Hsp40) member C3)
- BTBD7 (BTB domain containing 7)
- COL18A1 (collagen type XVIII alpha 1 chain)
- THRAP3 (thyroid hormone receptor associated protein 3)
- ASCL1 (achaete-scute family bHLH transcription factor 1)
- DAPK3 (death associated protein kinase 3)
